Kinase: DAPK3 (death associated protein kinase 3)
Species: Homo sapiens
Database: KEA3, ARCHS4.coexp library
Content: genes co-expressed with the kinase across public RNA-seq samples

Co-expressed genes (300):
ABL1, ACADVL, ACTN1, ACTN4, ADAM15, ADGRA2, AKT1, AKT1S1, AMOTL2, ANAPC2, ANKRD52, ANXA6, AP1S1, AP2A1, AP2M1, AP3D1, APH1A, APP, ARFGAP1, ATAD3A, ATN1, ATXN7L3, B4GALT2, BAG6, BAX,
BCAR1, BCL9L, BMP1, BSG, BTBD2, CALR, CAPN1, CAPNS1, CARM1, CAVIN1, CCDC71, CD151, CD276, CD81, CDC37, CDC42BPB, CDC42EP1, CDK16, CENPB, CEP170B, CHMP4B, CHPF, CHPF2, CKAP4, CLCN7,
CLPTM1, CLUH, CNOT12, COL18A1, COL1A1, COL4A2, COL5A1, COL6A1, COL6A2, CORO1B, CRIM1, CSNK1G2, CTIF, DAB2IP, DAG1, DCAF15, DGCR2, DNAJC5, DRAP1, DVL1, ECE1, EEF2, EFEMP2, EHD2, EIF4G1,
ELK1, EMILIN1, EPHB4, ERF, EVA1B, EXOC7, EXT1, FBXL19, FKBP10, FLII, FLNA, FSCN1, FSTL1, GALNT2, GANAB, GAS6, GIPC1, GNA11, GNAI2, GNB1, GNB2, GPC1, GPSM1, GRINA, GSK3A,
GTF3C1, HDLBP, HNRNPL, HNRNPUL2-BSCL2, HOMER3, HSF1, INF2, INPPL1, INTS1, IRF2BP1, ITGA5, ITGB5, KDM5C, KHSRP, KIF1C, KIRREL1, KLF16, LAMB1, LAMB2, LAMC1, LAMP1, LASP1, LLGL1, LMF2, LMNA,
LMNB2, LONP1, LOXL1, LOXL2, LRP10, LRRC59, LSM14B, LTBP2, LZTS2, MAFK, MAN1B1, MAP2K2, MAP4, MAP7D1, MAPKAPK2, MARVELD1, MAST2, MEGF8, MFGE8, MFN2, MGAT4B, MIB2, MINK1, MLLT1, MMP14,
MOGS, MPRIP, MRC2, MXD4, MXRA8, MYH9, MYL9, MYO1C, NACC1, NCLN, NCOR2, NDST1, NECTIN2, NELFB, NEURL4, NFE2L1, NIBAN2, NUCB1, OGDH, OGFR, P3H3, P4HB, PCNX3, PDLIM7, PES1,
PFKL, PGAP6, PHRF1, PIEZO1, PIK3R2, PIP5K1C, PKM, PKN1, PLCB3, PLEC, PLEKHM2, PLOD1, PLXNA1, PLXNB2, PNPLA6, POFUT2, PPP1R12C, PPP1R14B, PRKACA, PRKCSH, PRR12, PRRC2A, PSMD3, PTK7, PTMS,
PTPA, PTPN23, PVR, PXDN, QSOX1, RAB11FIP5, RAB1B, RAB35, RAB5C, RAD23B, RANGAP1, RAVER1, RCN3, REXO1, RHBDF1, RHOC, RPS6KA4, RRBP1, SART1, SBF1, SBNO2, SCAF1, SCARF2, SCRIB, SCYL1,
SDF4, SEC61A1, SELENON, SEPTIN9, SERPINH1, SF3A2, SH3BP5L, SH3GL1, SHC1, SKI, SLC12A4, SLC16A3, SLC38A10, SLC39A7, SLC4A2, SLC52A2, SMG5, SMTN, SND1, SNRNP70, SORBS3, SRF, STK11, STRN4, SUPT6H,
SYDE1, SZRD1, TAGLN, TAOK2, TBC1D9B, TEAD3, TFE3, TIMP2, TLN1, TMED9, TMEM132A, TMEM184B, TMEM259, TNFRSF12A, TPD52L2, TPM2, TPM4, TRAF7, TRAM2, TRIM28, TRIM8, TRIP10, TRIP6, TSPAN17, TSPAN4,
TSPAN9, TUBB6, U2AF2, UBA1, UBALD1, UBE2M, UBTD1, UPF1, USP5, VARS1, VAT1, WDR1, WIZ, XAB2, YKT6, ZC3H7B, ZDHHC8, ZNF205, ZNF316, ZNF358, ZNF598, ZNF768, ZNF787, ZNF865, ZYX
